histone H3-K36 dimethylation (GO:0097676)
Mus musculus, miEAA, GO Annotations indirect mature

microRNAs (9):
mmu-miR-96-5p mmu-miR-211-5p mmu-miR-15a-5p mmu-miR-692 mmu-miR-466f-3p mmu-miR-669m-3p mmu-miR-324-3p mmu-miR-204-5p mmu-miR-7b-5p
